Organism: Homo sapiens
Source: Harmonizome dataset GAD Gene-Disease Associations
Set type: disease
Association: gene-disease associations curated from genetic association studies
Measurement: genetic association by data aggregation from genome-wide association and other genetic association studies

Genes (12):
NOS3, GSTP1, NOS1, SERPINE2, IL6, TGFB1, SERPINA1, SFTPB, TNF, EPHX1, IL10, SERPINA3

Gene set: alpha 1-antitrypsin deficiency; lung neoplasms; neoplasm of lung ; pulmonary disease, chronic obstructive
disease cluster belonging to disease group cancer (Genetic Association Database)
